ESRRB (estrogen related receptor beta)
Homo sapiens, ChIP-Atlas target genes

Method: ChIP-seq peaks within 1 kb of the transcription start site, averaged over public experiments; at most 1,000 genes are listed

Genes ranked by mean peak score (45):
WDR74, DNAJB4, SIRT4, C12orf57, POLDIP3, H2BC5, DDAH2, ADARB1, USP17L5, USP17L30, USP17L29, USP17L28, USP17L27, USP17L26, USP17L25, USP17L24, CUL7, MTRNR2L2, H2BC11, H2AC11, NUP214, H1-2, POLR2J3, TTI2, H4C3,
GAGE2C, GAGE2B, GAGE2A, SLC35A2, OPLAH, HEXIM1, POFUT4, SCAMP3, MSH4, LZTR1, ZCWPW1, MEPCE, PPP6R3, KRABD2, ZNF280A, PPIL2, H4C8, HNRNPH1, CETN3, PHF19
